Organism: Homo sapiens
Source: Harmonizome dataset GeneRIF Biological Term Annotations
Set type: biological term
Association: gene-biological term associations from literature-supported statements describing functions of genes
Measurement: association by literature curation

Genes (7):
SRXN1 UGT2B7 CFAP91 LPL TPP1 PPARA CYP2C8

Gene set: gemfibrozil
An aromatic ether that has formula C15H22O3. (Chemical Entities of Biological Interest Ontology, CHEBI_5296)
